Organism: Candidozyma auris
Source: Gene Ontology annotations
Aspect: cellular component
Evidence codes: IEA electronic annotation

Genes annotated directly: located in, IEA (9):
B9J08_000113, B9J08_001236, B9J08_001836, B9J08_002072, B9J08_002137, B9J08_003368, B9J08_003602, B9J08_005042, B9J08_005508

Further genes annotated to more specific terms (19):
B9J08_000628, B9J08_000752, B9J08_001130, B9J08_001173, B9J08_001557, B9J08_002059, B9J08_002675, B9J08_002917, B9J08_003207, B9J08_003239, B9J08_003426, B9J08_003814, B9J08_003855, B9J08_003876, B9J08_004426, B9J08_004839, B9J08_004881, B9J08_005144, RPB2

GO term: heterochromatin
A compact and highly condensed form of chromatin that is refractory to transcription.
Identifier: GO:0000792
Synonyms: transcriptionally inactive chromatin; transcriptionally silent chromatin
Parent terms: is a chromatin
Child terms with annotated genes: pericentric heterochromatin (17); mating-type region heterochromatin (10); rDNA heterochromatin (9); heterochromatin island (3)
